Gene list: mesenchymal epithelium
Species: Homo sapiens
Database: Harmonizome dataset TISSUES Text-mining Tissue Protein Expression Evidence Scores
Description: The epithelium which lines the subdural and subarachnoid spaces, the perilymphatic spaces in the inner ear, and the chamber of the eye. (BRENDA Tissue and Enzyme Source Ontology, BTO_0002075)
Set type: tissue
Association: protein-tissue associations from automated text-mining of biomedical literature
Measurement: association by text-mining

Genes (144):
- FGF7 (fibroblast growth factor 7)
- FGF10 (fibroblast growth factor 10)
- FOXF1 (forkhead box F1)
- FGFR2 (fibroblast growth factor receptor 2)
- SAP30L (SAP30 like)
- RSPO4 (R-spondin 4)
- WT1 (WT1 transcription factor)
- MET (MET proto-oncogene, receptor tyrosine kinase)
- FGF1 (fibroblast growth factor 1)
- TGFB1 (transforming growth factor beta 1)
- HGF (hepatocyte growth factor)
- SPRY1 (sprouty RTK signaling antagonist 1)
- AMHR2 (anti-Mullerian hormone receptor type 2)
- HOXA5 (homeobox A5)
- ZC3H13 (zinc finger CCCH-type containing 13)
- FGF9 (fibroblast growth factor 9)
- SAP30 (Sin3A associated protein 30)
- AR (androgen receptor)
- NKX2-1 (NK2 homeobox 1)
- OTOR (otoraplin)
- TF (transferrin)
- PAX2 (paired box 2)
- CLDN12 (claudin 12)
- TGFB2 (transforming growth factor beta 2)
- SMARCD3 (SWI/SNF related BAF chromatin remodeling complex subunit D3)
- SHH (sonic hedgehog signaling molecule)
- CHD7 (chromodomain helicase DNA binding protein 7)
- CYP26C1 (cytochrome P450 family 26 subfamily C member 1)
- SEMA6D (semaphorin 6D)
- BMP4 (bone morphogenetic protein 4)
- TBX22 (T-box transcription factor 22)
- CASS4 (Cas scaffold protein family member 4)
- KREMEN1 (kringle containing transmembrane protein 1)
- CDH1 (cadherin 1)
- ROS1 (ROS proto-oncogene 1, receptor tyrosine kinase)
- HS6ST1 (heparan sulfate 6-O-sulfotransferase 1)
- IRX4 (iroquois homeobox 4)
- NDN (necdin, MAGE family member)
- MSX1 (msh homeobox 1)
- NR2F2 (nuclear receptor subfamily 2 group F member 2)
- ERBB4 (erb-b2 receptor tyrosine kinase 4)
- FOXL1 (forkhead box L1)
- NKX3-1 (NK3 homeobox 1)
- SOSTDC1 (sclerostin domain containing 1)
- GDNF (glial cell derived neurotrophic factor)
- MITF (melanocyte inducing transcription factor)
- WNT10B (Wnt family member 10B)
- SFRP2 (secreted frizzled related protein 2)
- ERBB3 (erb-b2 receptor tyrosine kinase 3)
- SHOX2 (SHOX homeobox 2)
- HLX (H2.0 like homeobox)
- OFD1 (OFD1 centriole and centriolar satellite protein)
- OSR2 (odd-skipped related transciption factor 2)
- SHBG (sex hormone binding globulin)
- DKK1 (dickkopf Wnt signaling pathway inhibitor 1)
- IRX1 (iroquois homeobox 1)
- ZP2 (zona pellucida glycoprotein 2)
- TEF (TEF transcription factor, PAR bZIP family member)
- MIRLET7C (microRNA let-7c)
- CLDN18 (claudin 18)
- ONECUT1 (one cut homeobox 1)
- TBX4 (T-box transcription factor 4)
- HOXD11 (homeobox D11)
- CAVIN1 (caveolae associated protein 1)
- COL4A2 (collagen type IV alpha 2 chain)
- ALDH1A3 (aldehyde dehydrogenase 1 family member A3)
- IRX3 (iroquois homeobox 3)
- CLDN6 (claudin 6)
- IHH (Indian hedgehog signaling molecule)
- HMX2 (H6 family homeobox 2)
- E2F5 (E2F transcription factor 5)
- MESP1 (mesoderm posterior bHLH transcription factor 1)
- SULF1 (sulfatase 1)
- HOXA11 (homeobox A11)
- TGFBR2 (transforming growth factor beta receptor 2)
- TBX18 (T-box transcription factor 18)
- AMH (anti-Mullerian hormone)
- SFTPC (surfactant protein C)
- FBLN2 (fibulin 2)
- MSX2 (msh homeobox 2)
- BMP5 (bone morphogenetic protein 5)
- KIF3A (kinesin family member 3A)
- CLU (clusterin)
- EML4 (EMAP like 4)
- PRDM2 (PR/SET domain 2)
- CDH6 (cadherin 6)
- MEOX2 (mesenchyme homeobox 2)
- SALL1 (spalt like transcription factor 1)
- KLK3 (kallikrein related peptidase 3)
- CDH4 (cadherin 4)
- KRT9 (keratin 9)
- SPRY2 (sprouty RTK signaling antagonist 2)
- SDHAF2 (succinate dehydrogenase complex assembly factor 2)
- CTBS (chitobiase)
- WNT2B (Wnt family member 2B)
- FGF2 (fibroblast growth factor 2)
- FGF4 (fibroblast growth factor 4)
- TBX2 (T-box transcription factor 2)
- HOXB7 (homeobox B7)
- JUNB (JunB proto-oncogene, AP-1 transcription factor subunit)
- FOXJ1 (forkhead box J1)
- RECK (reversion inducing cysteine rich protein with kazal motifs)
- RAMP3 (receptor activity modifying protein 3)
- ALDH1A2 (aldehyde dehydrogenase 1 family member A2)
- E2F3 (E2F transcription factor 3)
- TBX1 (T-box transcription factor 1)
- WNT7B (Wnt family member 7B)
- PTCH1 (patched 1)
- SERPINB8 (serpin family B member 8)
- DKK3 (dickkopf Wnt signaling pathway inhibitor 3)
- ACVR2A (activin A receptor type 2A)
- MNX1 (motor neuron and pancreas homeobox 1)
- WNT11 (Wnt family member 11)
- EREG (epiregulin)
- TGFB3 (transforming growth factor beta 3)
- RAMP2 (receptor activity modifying protein 2)
- RAMP1 (receptor activity modifying protein 1)
- CRABP2 (cellular retinoic acid binding protein 2)
- JUN (Jun proto-oncogene, AP-1 transcription factor subunit)
- FGF3 (fibroblast growth factor 3)
- KRT16 (keratin 16)
- PBX1 (PBX homeobox 1)
- IVL (involucrin)
- TST (thiosulfate sulfurtransferase)
- IGF1 (insulin like growth factor 1)
- IL1A (interleukin 1 alpha)
- ALCAM (activated leukocyte cell adhesion molecule)
- BSN (bassoon presynaptic cytomatrix protein)
- NPHS1 (NPHS1 adhesion molecule, nephrin)
- WNT2 (Wnt family member 2)
- PLAU (plasminogen activator, urokinase)
- E2F4 (E2F transcription factor 4)
- FN1 (fibronectin 1)
- NOTCH1 (notch receptor 1)
- KITLG (KIT ligand)
- CLDN11 (claudin 11)
- PDSS1 (decaprenyl diphosphate synthase subunit 1)
- PTHLH (parathyroid hormone like hormone)
- TBX5 (T-box transcription factor 5)
- CYP26A1 (cytochrome P450 family 26 subfamily A member 1)
- S100G (S100 calcium binding protein G)
- COL7A1 (collagen type VII alpha 1 chain)
- H2BC26 (H2B clustered histone 26)
- H2BC18 (H2B clustered histone 18)
